# retinal detachment

Organism: Homo sapiens
Source: DISEASES (Jensen lab), experiments channel; confidence from 1 to 5

Separation of the inner layers of the retina (neural retina) from the pigment epithelium. Retinal detachment occurs more commonly in men than in women, in eyes with degenerative myopia, in aging and in aphakia. It may occur after an uncomplicated cataract extraction, but it is seen more often if vitreous humor has been lost during surgery. (Dorland, 27th ed; Newell, Ophthalmology: Principles and Concepts, 7th ed, p310-12).

Genes annotated directly (2):
- GRM5 (glutamate metabotropic receptor 5): confidence 1, TIGA
- TYR (tyrosinase): confidence 1, TIGA

Genes annotated directly: confidence 2, TIGA (5):
- COL22A1 (collagen type XXII alpha 1 chain)
- FAM135B (family with sequence similarity 135 member B)
- FAT3 (FAT atypical cadherin 3)
- KCNK9 (potassium two pore domain channel subfamily K member 9)
- MTNR1B (melatonin receptor 1B)

Identifier: DOID:5327
Synonyms: Retinal Detachments; Retinal Pigment Epithelial Detachment
Parent terms: is a retinal disease
